microRNA set: NCAPG
Species: Homo sapiens
Database: miEAA, TransmiR Transcription factors precursor

microRNAs (20):
hsa-mir-6753 hsa-mir-6859-1 hsa-mir-12136 hsa-mir-4485 hsa-mir-3168 hsa-mir-3648-2 hsa-mir-10396a hsa-mir-6859-3 hsa-mir-6811 hsa-mir-5093 hsa-mir-6779 hsa-mir-663a hsa-mir-1244-1 hsa-mir-6730 hsa-mir-6775 hsa-mir-4686 hsa-mir-6813 hsa-mir-4530 hsa-mir-4729 hsa-mir-6859-4
